microRNA set: ZNF492
Species: Homo sapiens
Database: miEAA, NPInter mature

microRNAs (2):
- hsa-miR-155-3p
- hsa-miR-92a-1-5p
